Organism: Homo sapiens
Source: GeneSigDB
Tissue: Breast
Study organism: Human
Platform: Illumina HumanWG 6 V2
Source paper: PMID 19838208, TableS11

Genes (196):
AARD, ABCA3, ABCC3, ABLIM2, ACER3, ACSS1, ACTA2, ADH1A, AIF1L, AKR1C3, ALDH3A1, ANKRD20A11P, AOPEP, AQP3, ARHGDIB, ARHGEF37, ARID5B, ASPM, ATP10B, ATP6V1B1, AURKB, AZGP1, BCYRN1, C1orf116, CA12,
CAMK2B, CAMK2N1, CAT, CCDC69, CCL2, CCNA2, CCNB1, CCNB2, CD36, CD70, CDC42EP2, CDC45, CDCA5, CDCA7, CDH13, CDT1, CENPF, CENPM, CES2, CFI, CLDN1, CLPSL2, CNN3, CNTNAP1, CPVL,
CRACDL, CRAT, CRYAB, CXADR, CXCR4, CYP1B1, CYP4F12, CYP4F3, DBNDD2, DDAH1, DENND2D, DOCK10, DSCC1, DTL, DUSP23, E2F2, EEF1A2, ELAVL2, ELF3, EMP3, EPCAM, EPHA2, ETV5, EXO1, FAM184A,
FAP, FARP1, FGFBP1, FLRT3, FOXQ1, FRMPD1, FUCA1, FUT3, GALNT3, GINS2, GLDC, GPNMB, GPT, GSTA4, HACD4, HMMR, HRK, HSPB1, HSPB3, ICA1, ID1, ID2, ID3, IFITM1, IFITM3,
IGFBP5, IMPA2, IP6K3, IQGAP3, IRAK2, ISL1, ITGA10, ITGB2, KIF2C, KLK7, KRT10, KRT13, KRT7, KRT81, LAPTM5, LCN2, LDLR, LFNG, LIN7B, LRG1, LY6E, MBOAT7, MCM5, MCM7, MGP,
MMP28, MND1, MT1G, MT2A, MYO5C, NCAPG, NUSAP1, PAK3, PCSK1N, PDK4, PHF19, PHGDH, PIR, PKP2, PLA2G4F, PLD5, PLEK2, PMP22, PRC1, PRKD1, PSCA, RAD51AP1, RAPGEF3, RARRES1, RERG,
RHOBTB3, RIN1, RIPOR2, RMI2, RNFT2, SERPINA5, SERPINB1, SERPINF2, SIGIRR, SLC22A23, SLC25A51, SLC6A14, SLCO2A1, SMIM14, SPC25, SPRED1, SPRY1, SRGN, ST3GAL5, ST6GALNAC2, STC1, STING1, STMN3, TACC2, TCEAL3,
TESK1, THBS1, TLL1, TMEM125, TNFSF12, TNNI2, TOP2A, TROAP, TSPAN1, TTC39B, TUBB3, TUBG2, TUFT1, TUT7, UBAP1, UBE2C, UGT1A6, UHRF1, ZBTB5, ZNF488, ZNF600

Signature: Breast_Mira09_221genes
Supplementary Table 1: The Gab2-Signature in MCF10A Cells
